DROSHA K562
Homo sapiens, ENCODE eCLIP, as collected in the RBP Gene Set Collection v1.0

Content: genes whose RNA carries reproducible eCLIP peaks of the protein in the named cell line

Bound RNAs (1619):
SF3A2, MAP2K2, FN3KRP, VEGFA, DLK1, KAT2B, SNORD42B, GABPB1-IT1, LAPTM4B, ZMYM3, TMBIM6, GAS6, NQO2, MIR202HG, PFN1, MIR210, DIDO1, UPF1, PFDN1, CTC1, MIR769, PHIP, METRN, AHNAK, SNHG16,
PTMA, IQSEC2, CIB1, SLC38A5, MMP25-AS1, ZNF787, STAT5B, RNF26, PLOD1, FBH1, ADGRD1, WNK1, CYRIB, PFKFB3, RAB1B, SUGP1, IRF3, SSR4, CLPX, UBALD1, SURF4, USP32, KMT5C, MIR3677HG, ZNF707,
APBA2, N4BP3, MIR29B2CHG, LDB1, UBE2R2, SOD1, TXNRD2, FBL, SEC62, SHROOM1, CDC42, MAGEB2, DYNC1H1, POM121C, GATA1, UCHL5, ANKRD12, KLHL24, KLHL17, TMOD1, ING1, DEAF1, CYTH1, FOXK1, SELENON,
PIEZO1, ODC1, SLC7A5, ATP5F1B, TSPAN17, CTDSP2, NACA, ANKRD52, DDAH2, HSPA9, RAI1, NPRL3, AGAP1, MAD1L1, CHD9, JPT1, AP2M1, SELENOO, SNHG32, AXIN1, ESRRA, XPOT, BRD4, ZZZ3, ISYNA1,
ATP6V1F, SLC25A39, RAC3, DIPK1B, GALNT12, CD63, POLN, GUSBP18, GYPC, FBRS, LMAN2, SLC6A8, ST20, GALNS, AP3D1, CORO1C, ARHGEF18, DPP7, TICRR, HK1, MAPK8, AK2, MYDGF, TUBGCP3, CDK2,
MIR647, THRB, SNORD42A, XPO6, CREB1, FN3K, HMGN2, PSMD8, FAM168B, OTUD5, PIGQ, EIF2AK1, MIR301B, FAM117A, AMH, ZNF639, GATD1, KYAT1, TMC8, TLN1, CDK19, ANAPC2, ZNF514, LINC00106, TPD52L2,
SLC25A23, CHPF2, ZBTB2, MRPL22, PPP2CB, YWHAZ, TACC3, PPM1F, MTCL2, RASGRP2, MIRLET7I, TRIM52-AS1, CD46, BTBD2, SLC38A2, PGRMC2, SAP130, ATOSA, U2AF2, ATP11C, SRSF6, WDR5, MIR19A, LINC02980, FGFR3,
HDLBP, TSPOAP1, NAP1L4, MIR6824, TET3, TM9SF3, OSBPL9, TOB1, NET1, GDI1, NRIP1, SPOUT1, MSL1, RAP1B, PTP4A3, TMOD3, TYK2, CDK1, SGTA, PTTG1IP, STRN4, EOLA2-DT, SPTBN2, MIR1306, TIPARP,
NDUFC1, STRAP, JPT2, EIF4G2, SLC38A10, H4C5, TALDO1, MIER3, NELFB, QPRT, NOP58, LCORL, EHBP1L1, NDUFA11, KLHDC4, SLX9, LINC01524, LTBP4, SIRAL2, ZDHHC17, MIR191, SENP3-EIF4A1, MIR545, VMP1, YWHAH,
CD59, MIR224, FUBP3, NFE2L2, MPRIP, LONP1, MIR146B, TLE3, PIP4K2A, MPZL1, NEAT1, DAZAP1, PNCK, HDGF, NOXA1, TNFRSF12A, DYNC1LI2, MIR424, NFYC, CDH24, NDUFB9, NCLN, RBBP7, DNM2, AKNA,
GABRE, SMARCA2, PSMD7, SEPTIN2, CALU, DUXAP9, DHCR7, SEC61G, WDTC1, MIR126, HDAC5, COPB1, MIR4321, PPT2-EGFL8, TRIR, SPEN, PARL, ANAPC11, MIRLET7F2, LRRC41, TMEM263, ADAM10, REEP6, JUND, MIRLET7IHG,
SSBP4, SNAI3-AS1, TRIM41, RECQL4, CTDNEP1, HPCAL1, D2HGDH, HNRNPH1, TRAPPC9, YTHDF3, SLC19A1, MKNK2, TAF4, ALDH18A1, DGCR8, MACROD1, ATP5F1C, RNVU1-14, DCXR, MIRLET7BHG, SNORD91B, PKP4, TJP1, KLHL21, TEX22,
MTHFR, PBX2, TRPC4AP, MIR611, ACAP3, ATP13A3-DT, TM7SF2, GRK6, NUCKS1, MGAT4B, SCRN2, WDR26, PIM1, RELT, ZBTB7B, GORASP2, ETFB, PGGHG, TSC2, ARHGAP19-SLIT1, BIRC6, ARV1, C19orf25, GNB1L, PPP1R12C,
TOMM7, DDX5, H3C10, MIR17, ZYX, SAE1, VCPIP1, MAPK1, RPS10-NUDT3, UBP1, MIR33A, CYTOR, GNAS, MXI1, OGFOD2, VKORC1L1, KDM4B, BCAT1, ATXN2L, USP34, TRAF7, PYCR1, DHRS3, PRSS21, KLF16,
NSD2, NHSL3, YY1-DT, ILF2, EHBP1, MEGF6, ICAM5, PKD1P6, KBTBD11-OT1, MYL6B, KCTD15, CYC1, CNOT3, PANK2, H2AX, RPS3A, HNRNPU, TBCEL-TECTA, CLOCK, MIR193B, MIGA2, EIF4A1, TNFRSF1B, ZNF24, TOR1A,
BCR, IFITM1, MAZ, ZFPL1, TCF25, NT5DC2, CIAO2A, THOC6, ZNF148, NDUFA10, GIPR, DGAT1, PDXK, ACTR3, MCM3AP-AS1, ANKS6, ZNF276, ZNF706, IQSEC1, GNB2, GPI, GLB1, SMAP2, NUS1, STIP1,
DIP2A, EIPR1, BST2, VEGFB, PTPRF, ARID4B, LY6E, MIR3618, HOXB4, B2M, RSF1, FBRSL1, PPP1R3E, EEF1D, TGIF1, SMPD4P1, DHFR, NEK7, DPH1, H2BC11, NDEL1, STX1A, FAM114A1, NDUFS8, SLC1A5,
KMT2B, UBE2M, CRTC1, HSP90AA1, TMC6, NPM1, GRB10, GADD45A, ANP32B, TUBB2A, DAGLB, LSM4, MIR16-1, SNRNP70, DUS1L, ATP5MG, MIR9-1HG, MIR330, ECPAS, ZNF592, MYL6, SRSF4, PUF60, MIR671, C18orf54,
NCOA4, ANKRD28, FKBP8, RSKR, PI4KA, MLLT1, P4HA1, SNX29, ATP11A, NUDCD2, CNBP, PPIF, FTX, RAB35, SLC29A1, HOOK2, TCF3, SPPL2B, KCNIP2, TAF15, CTSC, FBXO30, SMARCA4, DLG1, SCAMP4,
MIR9-1, SLC25A24P1, PTBP1, ARF6, RPS7, KLF10, CXXC5, KDM5B, SELENOF, TMEM276-ZFTRAF1, MYO18A, MIR3667HG, SKP1, PAQR8, JRK, BRD2, PPIA, TRABD, ZNF598, MAGEC2, SDF4, UQCRQ, GPSM2, PGAM5, SFT2D1,
AP2A2, NISCH, LRCH4, COQ8A, CLASRP, STK24, RPL4, RTL10, FAM20B, RBCK1, TRIP10, TRIM28, USP12, ATXN2, ZFPM1, MUC20-OT1, MIR21, MYL12A, PDAP1, AMFR, DNAJC6, H2AC11, GOLGA3, SQSTM1, CCT6A3P,
NUDT14, DALRD3, PLXNA1, KIF2A, WDR13, KHNYN, LBH, PPARGC1B, ARHGAP6, ELF2, MLF2, UVSSA, TMED4, CTTN, PANX2, NUMB, CCNG2, SMYD3, CABIN1, YIF1A, SDF2L1, MARK4, NAPA, NCOA2, TMEM74B,
PYCR2, TAGLN2, PNMT, ORC4, PLEC, WDR18, ABHD17A, PCYT1A, GPN3, HDAC4, PIM3, HNRNPK, RREB1, DOHH, TSC1, CLIC1, PHPT1, NR1H2, MIR92A1, LSM14B, CPNE7, CEP104, MSH6, UBE2K, PHF19,
TGFB1, ZFAND3, CELSR2, MEF2D, HNRNPA2B1, RHOBTB3, PDIA5, OSBPL5, AKT2, HNRNPH3, TMEM245, BMI1, RAB10, GUSBP1, POLE, SNORD48, THBS3-AS1, RHOA, QTGAL, NDUFC2, KDELR2, CLCN7, MIDN, YARS1, UNKL,
PPP2R2D, PANK3, DYNLL2, CALM3, CSF1, SPN, GSTO1, GRB2, CDYL, THRAP3, ARHGAP19, CAPZA2, TPM4, MICOS10, DPAGT1, GABBR1, FLNA, BLVRB, ARRB1, ZEB2, EPB41L2, SRRM2, SLC27A5, BSG, MIR423,
CHPT1, KMT5A, CUX1, NCAL1, TLE5, MIR142HG, RNASEK, PLEKHJ1, CISD2, MARCHF3, MIR98, CHD1-DT, PSMD13, SLX1A, NDUFB8, GAK, GET4, ABCA7, LAMA5, SARAF, TK1, UBE2D3, NDUFA5, NDUFB7, H4C3,
AURKB, NCOR2, MZF1, RTEL1-TNFRSF6B, NUP153, PLCXD1, PHF10, WWP2, CEP72, PCNT, RNASEK-C17orf49, FBXO11, ACTN4, RBM14-RBM4, THOP1, CCT7, SPCS3, FAM241A, MIR193BHG, IDUA, RTEL1, HNRNPA3, ARPP19, MBOAT7, PAPLN,
COPS6, RBM14, MIRLET7G, MIR7-1, ARHGEF2, SEMA7A, MAP2K1, UBE2J2, GNB1, TPCN2, MAPRE3, MBOAT2, BMP1, DENND4A, MIR505, SH3YL1, NRSN2-AS1, ADAM15, ZDHHC8, TRIB3, R3HDM4, PCGF3, TGFBR1, PAFAH1B2, MBD2,
HOXC5, RUSC1, MANF, NOTUM, SMURF1, PPARA, SACM1L, TRMT112, DNPH1, CDC25B, PPP4C, AZU1, ANXA11, CNOT6, STOML2, CCM2, CMIP, MYLIP, MAP2K4, OPLAH, SEPTIN5, HYOU1, MICALL2, TAB2, TMEM181,
CDC34, WIPF3, C10orf95-AS1, PSAP, RAN, PRDX2, NCAPD2, SERF2, LEMD1, MIR135B, SEPTIN6, SLC25A37, UBC, HNRNPUL1, TAOK1, OR51B5, RAB5IF, RNF111, ILRUN, MIR23AHG, CARM1, TLK1, RPS12, ACSL3, KRAS,
RASA3, ARHGEF10, TARDBP, NOTCH1, TSC22D4, UCKL1, EEF1AKMT2, SREBF2, DYRK1A, B9D1, MAP2K7, ARRDC2, RAD54L, EPC2, CYB561A3, MIR652, MIR4523, MORC3, TNIK, CHST2, DENND4B, SNORD101, LRP5L, PCMT1, AGAP3,
PRR14, MEIOB, FDFT1, ULK1, MIRLET7B, UGCG, BCL2L2, TAL1, PFKP, QKI, CCNB1, CTIF, BRF1, UBXN6, SLC9A1, IER3IP1, ZNF740, ESYT2, ZNF74, DDX39A, RNF44, PPIP5K2, SLC26A6, TRIM73, GNPTG,
F11R, GATAD2A, ZNF595, POLR2J, LRRC59, HSPE1, RPS6KA3, UBE2Q1, HBG2, NDRG2, SQLE, ST3GAL2, EFHC1, CD55, ATP5F1E, OAZ1, TMEM14C, COX6C, MTG2, ZNF768, CAMK2G, MIR4444-1, POFUT2, RBM38, MYC,
DNAJC5, ZRANB2, SLC31A1, RXRA, INAFM1, LRP8, ARRDC1-AS1, CLN6, KLC2, CTSL, COPE, KLF3, SEC16A, ECI1, TANGO2, HNRNPF, SLC4A2, NR2C2, JARID2, BNIP3, KCNC3, BTF3, PARK7, OAT, NR2F6,
SNRPB, SNORD14B, ACTB, TFDP1, SKI, DRD4, MIR10A, CNN2, CCDC61, SLC2A1, AOPEP, SUMO1, AKAP17A, NAT14, LINC02878, KDM3B, INTS11, PUM2, PRDM10, POTEE, MYL12B, TPI1, CHD1, CUL4A, EZR,
LINC-PINT, HDDC2, IMPDH1, DARS1, CPNE1, PICALM, FADS1, FAM178B, TBX1, MIR551A, MICAL2, PIM2, MIRLET7A1HG, GABARAPL2, MELTF, MIR93, HOXC4, HSBP1, TSR1, CHFR, PIP5K1C, CTNNB1, ZBTB7A, DERPC, FKBP2,
SPG7, CD81, FASN, TP73, LMBR1, FAM76B, TFG, ARL5A, SLC25A28, H4C2, IER2, ANKRD11, PABPN1, NDUFA8, TSNARE1, UBAC1, MATR3, REXO2, INPPL1, AP5Z1, KLC1, SLC5A3, NECAP2, MTA1, CHLSN,
CBFB, ARL8A, P3H3, ZMYM2, PCF11, RRBP1, NADK, HMGB2, MICOS10-NBL1, SIRT7, GNAQ, TBCEL, NDUFV1, NECTIN2, ZDHHC14, ZNF775, SATB2, GTPBP6, H4C1, TXN, TFCP2, PPT1, COMT, CSTF2T, PLEKHF2,
TBKBP1, NHLRC4, MIR30D, CTDSP1, ST20-MTHFS, SACK1A, FADS3, CARS2, XIST, RNH1, PGK1, NME4, MZT2B, TUBA1B, PSMA5, CFD, RIC8A, RABEP1, RBBP6, ETFA, CENPX, SPTB, XPO1, ZNF512B, RANBP3,
SKA2, MAST1, YY1AP1, VCP, EIF3K, MIR1277, ZFP91, HOXB3, SSBP2, YJEFN3, ATN1, HP1BP3, ASIC4, TNK2, CC2D1A, WDR82, RHOF, AGRN, HGS, NPIPA1, JUP, CIRBP, ARID1B, NUDT16L1, TOP6BL,
TERF2, CLPTM1L, MIB2, DEF8, ATP5MK, PRRC2A, FKBP5, TTC3, MIR18A, MECP2, IDH3G, PLXNA3, PAK2, ATP5ME, KLF11, NANS, SMG1P3, UBL5, TGIF2-RAB5IF, MIRLET7A1, ENO2, NUFIP2, MYB, SLX1A-SULT1A3, HIPK3,
KISS1R, RCL1, PCED1A, FAAP20, ATP2A2, ZNF609, MIR486-1, NDST1, RPS13, TRIM74, HNRNPAB, TRMT2A, CRELD1, RPS27L, SAMD4B, PRAME, PTPN23-DT, PRMT5, ZFP91-CNTF, CCDC26, TASOR2, CLCF1, RFX2, PLEKHB2, GRAMD4,
DDX3X, MIB1, NEDD4L, GABPB1, PAX8-AS1, CLK2, MIR17HG, MIR326, ADD2, AHSA1, LSM2, SEC13, PFDN2, UBE2S, MYO9B, RAP1GAP, FDPS, MVD, PPP1R37, PPP1CC, PHF23, SNRPG, ABCA2, PISD, RSPRY1,
LARP4B, ERF, RPL36, KDM5C, MAPK1IP1L, UBA1, PFKFB4, RSBN1L, FAM120B, GRINA, MCFD2, HDGFL2, SLC9A3-AS1, CALM2, ARHGAP5, HAUS3, EXD3, TAF1, TNPO2, TMED2, PANK4, MIR4479, DMPK, ELOVL5, MIR766,
E4F1, NSRP1, CTSB, TNNT1, PRMT1, FAM78A, CHKA, NCAPG2, MIR223, DBN1, PPP1CB, SNAP47, CSNK1D, MIR186, RALGDS, MAEA, NDUFAB1, SHLD2, MIR3176, MIR16-2, DLEU2, NECAB3, NSMF, PFKL, MRPS16,
RCC2, MIR20A, SFMBT2, ABI1, GMEB2, SLC7A8, MIR4763, DOT1L, CATSPER2, ZGPAT, TRAF4, ATXN7L3, SPPL3, VPS28, AGPAT3, LZTR1, ATP13A3, ZFYVE28, GSTP1, RAB40C, MIR503HG, RPP40, MAP3K7, DVL1, CD164,
HBZ, SPACA6, PIP4K2B, KCNQ1OT1, MIR151A, STRBP, LINC01169, IGF2R, MTHFD1L, LAMTOR5, GMPS, TRAF2, ARFRP1, NFATC3, ANO9, MED16, UQCR11, SNX9, MIR421, AMD1, NDUFB5, NDUFV2, CARHSP1, ACVR2B, TSLIG3B,
COL18A1, FNDC3B, MEF2A, MIR148B, PRDX5, RAB4B-EGLN2, BLACAT1, TMPO, NDUFS5, EPPK1, TRIM58, MIR185, PTPN12, STK11, TMEM18, PKNOX1, MIRLET7D, SAP25, GAS5, NDUFA1, CSNK1G2, SLC25A25-AS1, DYNC2I1, MIRLET7F1, AARS1,
CHASERR, VPS9D1-AS1, QSER1, RAB2A, INSIG1, PHC2-AS1, ERBIN, EIF5A, NAMPT, GTF2A2, H4C8, PITPNM1, CBX4, SNORD20, APOBEC3C, PTK2, RPN2, SH3BGRL3, MAP1LC3B, GPR162, UBE2I, CAPN15, EDC4, BCORL1, CCDC88B,
TBCD, LMNB1, TMEM258, SCARNA10, BAIAP2, IRGQ, MID1IP1, TMUB1, GPX4, SDC3, C1orf159, AHDC1, STX5, KBTBD2, MIR142, MALSU1, COX7A2, SLC9D1, CTBP1, HNRNPL, SNRPF, UBB, STAT6, MXD4, ANKRD10,
API5, SYNCRIP, FGD5-AS1, PSMA4, MIR101-2, ASPSCR1, CHSY1, SREBF1, KIAA0232, MDK, RABL6, NBL1, ASH1L, METRNL, SEPTIN11, RAB7A, TBC1D9B, SSU72, BCL2L2-PABPN1, ATP5F1A, SCRIB, TBPL1, ELF4, PLD3, HAGHL,
MHENCR, GP6-AS1, AHCYL1, ATF6B, SNORD3C, SUN1, ATP9B, PKN3, MIR210HG, OBSCN, PSMB1, COX6B1, PPP2R5C, EXOC5, RBM12, TIMP1, PTDSS2, VIM-AS1, PSMB2, MIR574, MRPL40, ANKRD36, RO60, UBALD2, TMPPE,
FEM1C, MSMO1, HERC4, DDX17, CYBRD1, NR4A2, CALR, MNMIP1, NUCLEOLIN, ATP5PB, PCGF3-AS1, WDR6, ZNF367, BAHCC1, POMP, MFGE8, RCOR3, HINT1, B4GALNT4, SS18L1, SAR1A, PTP4A2, ELAVL1, SLC25A36, ATP5PO,
BCKDHA, RER1, UBE2G1, MIR103A1, NELFA, SMG7, VAMP2, LINC01089, ACTG1, MCM7, LRRC56, DEPDC1B, TOR4A, NCKAP1, UBA2, ARVCF, HS2ST1, MIR106B, MICA, USP38, GATA2-AS1, TIMM13, TRIM24, FSCN1, AKT1,
MIR503, ADGRL1, APRT, NDUFB6, CUL1, TMEM120B, SAMD1, MBD6, ESRRB, KNOP1, COPZ1, COLGALT1, PKD1P3, TUBB4B, UQCRC1, NMU, CDK12, ADNP, GNG5, ATP5MC3, ELOC, LARP1B, MIR451A, NUDT3, BICRAL,
PKP3, HRAS, SLC11A2, ARF1, FAR2P4, CFAP410, JAG2, SEC24C, PIAS4, PPP2R3B, SPCS1, OTUD4, MAT2A, IGF2BP3, ARL6IP1, NFIC, NOMO2, GRIN2D, TNRC18, NOC4L, SLC39A10, MIR15B, GRAMD1A, ADARB1, CRACR2B,
STXBP2, CALM1, STAU1, MTHFD2, GUK1, C21orf58, TMEM164, SRC, SND1, TTC7A, TUBA1C, SNORD70B, PSME4, NOL4L, MED15P9, ZNF316, SMPD4, SMDT1, LINC03009, EGLN2, UBR5, PHF1, KCNH2, SMC4, ZNF518B,
PHRF1, TARBP1, GUSB, SLC67A1, EGFL7, GPSM1, SBNO2, NDUFS6, CTSZ, SPRED2, BBC3, NR6A1, TSPAN4, FBXL19, MMP17, LRIG2, CYBA, GDPD5, MOB2, UBE2E1, SNORD1A, PDIA6, ARID3A, EIF4H, BCL6,
NIPA1, DNM1, TCP1, CBFA2T3, CANX, H2AZ1, MAFK, USP36, ZBTB4, COXFA4, PPT2, EMC7, ARFGAP1, TMEM259, MIR744, TOLLIP, GNA11, HBP1, PITPNA, DENND1A, MAFG, STT3A, MIR103A2, LARP1, PSMG4,
MIR19B1, KMT2D, ANK1, UBQLN4, NAP1L1, CCDC144NL, CPSF1, LAS1L, MAPKAPK2, THUMPD3-AS1, KCTD9, PTOV1, PLXNB2, FADS2, PABIR2, H2AC13, LRCH1, HIVEP1, TRPM4, ABO, SMAD4, EZH2, LPAR2, ALDOC, ZBTB1,
NDUFS7, PPP6R2, RANBP1, NKTR, POU2F1, ZNF644, DCUN1D2, HBE1, POLR3E, HIC2, BCOR, ATP1A1, POLR2E, UGP2, ROR2, SMPD4BP, MIR223HG, PACS2, PRRC2B, RNF24, H2AZ2, MIR144, MRPL14, EML2, TPTEP1,
RNASET2, CAPN12, CROCCP2, RNF213, RBM10, STXBP3, CDC45, ZFYVE21, TOP3B, DGCR2, SNORD70, MIF, STMN3, TENT4A, HSPG2, HUWE1, RHEB, LRRC61, TRAM1, FUS, COX7C, DDIT4, SSBP3, YIPF4, FURIN,
TPST2, CTU2, SGMS1, MRPS6, RPL23A, AFDN-DT, SERPINB6, UAP1, ANP32A, FLOT2, STAU2, PCMTD1, OST4, GATD1-DT, CAMTA2, ITGA5, REX1BD, PNPLA2, CHTF8, SCAP, CHCHD1, TYMS, SLC25A3, SLC12A7, P3H1,
TMED9, CNOT12, PKD1P6-NPIPP1, GSE1, UBE3A, MLLT10, ZFAND2A, EHMT1, SRP19, INTS1, SEMA4C, ZFTRAF1, WDR20, UBE3C, COMMD3-BMI1, C1QTNF12, CSNK2A1, LASP1, PCBP2, PA2G4, PDS5A, CCDC57, MIR301A, NDUFC2-KCTD14, DCUN1D4,
SLC75A1, ZC3H3, LMNB2, ZNF605, HMGCR, COX8A, NINJ2, POLR2H, WDR44, ZNRF2P1, PPDPF, CHTF18, TMEM14B, ZMIZ1, CTDSPL, NADSYN1, NAXD, STMN1, E2F3
